GOBP_BLASTOCYST_FORMATION
Homo sapiens, MSigDB 2026.2.Hs, GO biological process

blastocyst formation

Exact source: GO:0001825

Members (13):
- PRICKLE2 (prickle planar cell polarity protein 2)
- CNOT3 (CCR4-NOT transcription complex subunit 3)
- NR5A2 (nuclear receptor subfamily 5 group A member 2)
- CNOT1 (CCR4-NOT transcription complex subunit 1)
- CNOT2 (CCR4-NOT transcription complex subunit 2)
- ZP3 (zona pellucida glycoprotein 3)
- TFAP2C (transcription factor AP-2 gamma)
- SRF (serum response factor)
- WDR74 (WD repeat domain 74)
- HAND1 (heart and neural crest derivatives expressed 1)
- TET1 (tet methylcytosine dioxygenase 1)
- FURIN (furin, paired basic amino acid cleaving enzyme)
- HOPX (HOP homeobox)
